Organism: Homo sapiens
Source: Enrichr library Rare Diseases GeneRIF ARCHS4 Predictions
Set type: genes associated with a disease
Resource: https://www.ncbi.nlm.nih.gov/gene/about-generif

Genes (200):
ACOD1, ADAR, ADCY7, ADGRE5, ADORA2A, AKNA, APOBEC3A, APOL3, APOL6, ARAP1, ARHGAP25, ARHGAP27, ARHGAP30, ARHGAP45, ARHGEF1, ARID5A, BATF2, BCL3, BTN3A1, BTN3A3, CARD11, CASP5, CCR5, CCR7, CD274,
CD4, CD40, CD48, CD53, CD80, CDC42SE1, CMPK2, CMTR1, CORO1A, CSK, CTSS, CXCL10, CXCL11, CYTH1, CYTH4, DDX60, DDX60L, DHX58, DOCK2, DOCK8, DTX3L, DUSP2, DUSP5, EHD1, EIF2AK2,
ELF4, EPSTI1, FMNL1, GBP1, GBP2, GBP4, GBP5, GMIP, GPR132, GPSM3, HAPLN3, HCK, HCLS1, HELZ2, HERC6, HLA-A, HLA-B, HLA-E, ICAM1, IFI16, IFI35, IFI44, IFI44L, IFI6, IFIH1,
IFIT1, IFIT2, IFIT3, IFNA1, IFNB1, IKZF1, IL10RA, IL15RA, IL1RN, IL27, IL4R, IRF1, IRF5, IRF7, IRF9, ISG15, ISG20, JAK3, KIAA0040, LAP3, LAPTM5, LCP1, LCP2, LGALS9, LILRB1,
LILRB2, LILRB3, LITAF, LSP1, LYN, MAPKAPK2, MX1, MX2, MYD88, MYO1G, MYO9B, N4BP1, NADK, NCF1, NCF1B, NCF1C, NCF2, NEURL3, NFKB1, NFKB2, NINJ1, NLRC5, NOD2, OAS1, OAS2,
OAS3, OASL, OGFR, PARP10, PARP12, PARP14, PARP9, PI4K2B, PIK3AP1, PIK3CD, PIK3R5, PILRA, PML, PPP1R18, PRKCD, PTK2B, PTPRC, RASAL3, RASSF5, RELB, RIGI, RIPK1, RNF19B, RNF213, RSAD2,
RUNX3, SAMD9, SAMD9L, SAMHD1, SBNO2, SECTM1, SHFL, SIGLEC1, SLAMF1, SLAMF7, SLC15A3, SLFN5, SMAP2, SOCS1, SP100, SP110, SP140, SQOR, STAT1, STAT2, STAT6, STX11, TAP1, TCIRG1, TEP1,
THEMIS2, TICAM1, TLR8, TNF, TNFAIP2, TNFAIP8, TNFRSF14, TNFRSF1B, TNFSF10, TNIP1, TRAF1, TRANK1, TRIM21, TRIM22, TRIM25, TYMP, UBA7, UNC93B1, USP18, WAS, WIPF1, XAF1, XXBAC-BPG246D15.9, ZC3H12A, ZNFX1

Set: Parainfluenza virus type 3
